Organism: Homo sapiens
Source: Alliance of Genome Resources disease annotations
Evidence codes: IAGP association of genotype and phenotype

Associated genes (1):
- EDARADD (EDAR associated via death domain): implicated, IAGP

Disease: ectodermal dysplasia 11A
A hypohidrotic ectodermal dysplasia that has material basis in heterozygous mutation in the EDARADD gene on chromosome 1q42-q43.
Identifier: DOID:0111653
Synonyms: ECTD11A; ectodermal dysplasia 11A, hypohidrotic/hair/tooth type, autosomal dominant; HED
Parent terms: is a autosomal dominant disease; is a hypohidrotic ectodermal dysplasia
